familial generalized lentiginosis
Homo sapiens, GenCC gene-disease validity submissions

Identifier: MONDO:0007891

Genes (1):
- SASH1 (SAM and SH3 domain containing 1): supportive (autosomal dominant, Orphanet) PMID:26203640
